Organism: Homo sapiens
Source: GenCC gene-disease validity submissions

Genes (1):
- GNPTAB (N-acetylglucosamine-1-phosphate transferase subunits alpha and beta): definitive (autosomal recessive, ClinGen) PMID:16116615 PMID:16120602; strong (autosomal recessive, PanelApp Australia) PMID:16465621 PMID:20301728; definitive (autosomal recessive, Natera)

Disease: GNPTAB-mucolipidosis
Identifier: MONDO:0100122
